Organism: Homo sapiens
Source: Enrichr library Jensen TISSUES
Set type: genes or proteins expressed in a tissue or cell type
Resource: http://tissues.jensenlab.org/

Genes (19):
ASPRV1, C1GALT1, C1GALT1C1, COL11A2, FOLH1, HLA-E, HSD17B8, KIFC1, MOCOS, POP5, PSMB1, PSMB11, PSMB5, PSMB8, PSMB9, SERPINB7, TAP2, TAPBP, UGDH

Gene list: Psmb
